Organism: Drosophila melanogaster
Source: Alliance of Genome Resources curated wild-type expression

Genes expressed here (2):
- DAT (Dopamine transporter): (adult stage, in situ reporter) PMID:26627257
- ple (pale): (adult stage, in situ reporter) PMID:19597562; (adult stage, immunohistochemistry) PMID:19597562

Structure: mushroom body alpha lobe slice 1
Proximal-most slice of the mushroom body alpha lobe.
Identifier: FBbt:00100285
Synonyms: alpha lobe base; alpha-1; alpha1; alpha1 compartment; mushroom body alpha lobe segment 1
Parent terms: is a mushroom body alpha lobe slice
